Gene list: tropomyosin binding
Species: Homo sapiens
Database: Harmonizome dataset GO Molecular Function Annotations 2015
Description: Interacting selectively and non-covalently with tropomyosin, a protein associated with actin filaments both in cytoplasm and, in association with troponin, in the thin filament of striated muscle. (Gene Ontology, GO_0005523)
Link: http://amigo.geneontology.org/amigo/term/GO:0005523
Set type: molecular function

Genes (13):
CALD1, LMOD1, LMOD2, LMOD3, NEBL, S100A6, TMOD1, TMOD2, TMOD3, TMOD4, TNNT1, TNNT2, TNNT3
